# negative regulation of platelet activation

Organism: Homo sapiens
Source: Harmonizome dataset GO Biological Process Annotations 2015
Set type: biological process

Any process that decreases the rate or frequency of platelet activation. Platelet activation is a series of progressive, overlapping events triggered by exposure of the platelets to subendothelial tissue. (Gene Ontology, GO_0010544)

Genes (15):
ADAMTS18, ALOX12, APOE, C1QTNF1, F2, GP5, NOS3, PDGFA, PDGFB, PDGFRA, PRKCD, PRKG1, SERPINE2, THBD, UBASH3B

Link: http://amigo.geneontology.org/amigo/term/GO:0010544
